Organism: Homo sapiens
Source: Harmonizome dataset Pathway Commons Protein-Protein Interactions
Set type: interacting protein
Association: protein-protein associations from low-throughput or high-throughput protein-protein interaction data
Measurement: association by data aggregation

Genes (35):
C1QBP CHD3 CIRBP COIL DAXX ENO2 FMR1 FRA10AC1 FXR1 HMGXB4 KAT5 NPM1 PIAS3 PPP1R15A PRKCA PRKCB PRKCD PRKCG PRKCQ PRKCZ PRMT1 RACK1 RPL38 SMN2 SRSF1
SRSF2 SRSF9 SYNCRIP TIA1 TOPORS TP53 UBC UBE2I VIM YBX1

Set: HABP4
hyaluronan binding protein 4.  (NCBI Entrez Gene Database, 22927)
Link: http://www.ncbi.nlm.nih.gov/gene/22927
